Organism: Mus musculus
Source: miEAA, miRTarBase mature

microRNAs (4):
mmu-miR-411-3p, mmu-miR-470-5p, mmu-miR-127-5p, mmu-miR-22-3p

microRNA set: Ass1
